GO term: SWI/SNF complex
Species: Xenopus laevis
Database: Gene Ontology annotations
Description: A SWI/SNF-type complex that contains 8 to 14 proteins, including both conserved (core) and nonconserved components; contains the ATPase product of the yeast SNF2 or mammalian SMARCA4/BAF190A/BRG1 gene, or an ortholog thereof.
Identifier: GO:0016514
Synonyms: SWI-SNF complex
Parent terms: is a SWI/SNF superfamily-type complex
Aspect: cellular component
Evidence codes: IEA electronic annotation

Genes annotated directly: part of, IEA (13):
- actl6a.S (actin like 6A S homeolog)
- arid1b.L (AT-rich interaction domain 1B L homeolog)
- arid1b.S (AT-rich interaction domain 1B S homeolog)
- bcl11a.L (BCL11A, BAF complex component L homeolog)
- bcl11a.S (BCL11A, BAF complex component S homeolog)
- bcl11b.L (BCL11B, BAF complex component L homeolog)
- bcl11b.S (BCL11B, BAF complex component S homeolog)
- smarcc1.L (SWI/SNF related BAF chromatin remodeling complex subunit C1 L homeolog)
- smarcc2.L (SWI/SNF related BAF chromatin remodeling complex subunit C2 L homeolog)
- smarcc2.S (SWI/SNF related BAF chromatin remodeling complex subunit C2 S homeolog)
- smarcd1.L (SWI/SNF related BAF chromatin remodeling complex subunit D1 L homeolog)
- smarcd1.S (SWI/SNF related BAF chromatin remodeling complex subunit D1 S homeolog)
- smarcd3.S (SWI/SNF related BAF chromatin remodeling complex subunit D3 S homeolog)
